# Mesial temporal lobe epilepsy

Organism: Homo sapiens
Source: miEAA, MNDR precursor

microRNAs (3):
hsa-mir-21, hsa-mir-132, hsa-mir-134
